lobular neoplasia
Rattus norvegicus, Rat Genome Database disease ontology annotations

A breast carcinoma in situ that is characterized by abnormal cells are found in the lobules (glands that make milk) of the breast.

Identifier: DOID:3010
Synonyms: LCIS, lobular carcinoma in situ; lobular breast carcinoma in situ; lobular carcinoma in situ; lobular intraepithelial neoplasia
Parent terms: is a breast carcinoma in situ
Evidence codes: ISO sequence orthology

Genes annotated directly (2):
- Palb2 (partner and localizer of BRCA2): ISO from ClinVar PMID:26845104
- Sdha (succinate dehydrogenase complex flavoprotein subunit A): ISO from ClinVar PMID:20484225
